Organism: Homo sapiens
Source: Orphanet rare diseases and associated genes

Associated genes (1):
- MYH11 (myosin heavy chain 11): candidate gene tested, (not yet assessed)

Disease: Familial aortic dissection
Familial aortic dissection is the term used to describe rupture of the aortic wall at the level of the media, resulting in the formation of a false channel and deviation of part of the aortic flux. Familial predisposition to thoracic aortic aneurysms and type A dissections (concerning the ascending aorta and/or the aortic arch) has been demonstrated in around 19% of patients presenting with thoracic aortic dissections and several loci have been identified so far (16p12.2-p13.13, 3p24-25). This predisposition is transmitted in an autosomal dominant manner.
Identifier: ORPHA:229
Parent terms: is a Rare disease with thoracic aortic aneurysm and aortic dissection
